Organism: Candidozyma auris
Source: Gene Ontology annotations
Aspect: biological process
Evidence codes: IEA electronic annotation

Genes annotated directly: acts upstream of or within, IEA (5):
B9J08_001917, B9J08_003610, B9J08_003756, B9J08_004579, B9J08_004999

GO term: cytoplasmic translational elongation
The successive addition of amino acid residues to a nascent polypeptide chain during protein biosynthesis in the cytoplasm.
Identifier: GO:0002182
Parent terms: is a translational elongation; part of cytoplasmic translation
